# ZNF646 (zinc finger protein 646)

Organism: Homo sapiens
Source: ChEA3 tissue library, innate immunity
Content: genes co-expressed with the factor in samples of this tissue

Co-expressed genes (300):
HMGXB3, BAHD1, NACC1, BRPF1, PLEKHM1, GGA1, MYO9B, CLCN7, TFE3, DNM2, VPS37C, MBD1, SH3BP2, FBRS, TMEM127, ZSWIM8, DCAF15, FERMT3, ZDHHC5, NPLOC4, GAK, DHX34, PCYT1A, GMIP, SPI1,
ZBTB7B, PGAP6, ARHGEF2, TGFB1, UBE2Q1, SIRPA, PLEKHM2, ZXDC, TOR4A, ZNF746, PACSIN2, MAP2K7, ZYX, MAP3K11, WBP2, PLEKHO2, PPP1R12C, INPPL1, SMG5, KCNAB2, E2F4, ARAP1, CHPF2, PLCB3, SUPT6H,
VAC14, LIMK1, AP3D1, EMILIN2, SLC4A2, CERS2, NAB2, SSH1, SLC10A3, CC2D1B, PHRF1, TRAPPC14, CHFR, DAGLA, PIK3R5, RAB5C, ZBTB7A, ATP6V0C, TAOK2, FIZ1, MAN2B1, TMEM214, TRAF3, RAPGEF1, PCNX3,
RNF185, AHRR, PIP4P1, MROH1, MEF2A, SEC16A, ITGAX, UPF1, IRAK1, ZNF513, SLC8B1, MOGS, PPP1R18, RXRA, ESRRA, C15orf62, CRTC2, CTDP1, PHAF1, ZNF335, MYO1F, ACIN1, C5AR1, SRF, ABCD1,
RING1, PSD4, GSK3A, MAFB, MGAT1, NEU1, SH3BP1, HPCAL1, IPO13, MLLT6, TMEM250, ZNF865, GATAD2A, ZNF668, MEPCE, RAB35, STK10, FCHSD1, MAFK, VASP, ZNF384, FMNL1, TLN1, KLF16, STK40,
FMNL3, SZRD1, STX3, TESK1, ATOSB, MAP7D1, SNX12, ITGA5, FAM20C, RAB1B, DNASE1L1, SYVN1, MAEA, LASP1, PI4K2A, MAP1S, NIBAN2, ERF, TMEM259, GGA3, SLC6A6, STAT6, ZBTB22, PPP1R37, DOT1L,
FOXP4, CAPN15, TJAP1, UAP1L1, REXO1, WDTC1, KDM5C, RREB1, TBC1D25, PDXK, RUNX1, EFHD2, IL17RA, MED15, ARHGDIA, ILRUN, RAD23A, SACK1H, PRR14, TEPSIN, SACK1G, TATDN2, PIP5K1C, EXOC3, UBALD1,
PPAN-P2RY11, EML3, SLC9A1, PPIP5K1, CAMTA2, CHST11, USF2, FAM78A, MRAS, LRP10, CSGALNACT2, CTNS, HGS, TSC22D4, PDE4A, POLR2C, KIAA0930, ABR, WDR37, CLDN15, FOXO4, TPD52L2, DNAJB12, M6PR, ZNF317,
ARRB2, PPRC1, TMEM164, BAG6, HIC2, ZBTB12BP, ZBTB40, FHIP2B, PPP6R1, ZNF787, PRKCD, ATP6AP1, HPS6, TEX261, SLC36A1, STX1A, INO80E, SNX1, ATP6V1B2, ITGB2, OTUD5, ABHD17A, WDR81, EDC4, PHF23,
TBC1D10B, SLC39A13, PLXND1, RXRB, SEC24D, HSF1, OPA3, WDR1, SCAMP2, DENND4B, MAPK13, TOLLIP, C6orf47, ANXA11, CNOT11, UBAP1, SPNS1, CARD6, AGAP5, LONRF3, BCL7B, NAA60, ZBTB47, EME2, RAB43,
IL6R, PHC2, DNAJC5, RFX1, OPLAH, ADIPOR1, BET1L, SLC12A6, SMCR8, SCAF1, SQSTM1, KLF13, FGFRL1, SCYL1, NRBF2, CTDSP1, HPS1, LTBR, NRROS, MYH9, VPS18, SLC43A2, DGKZ, CD68, TBC1D20,
VPS11, SHB, SAMD4B, ZNF597, MGAT4B, GUCD1, UBN1, MED12, PPIF, IFNGR2, CLN3, MT-CO2, LRP5L, HOMEZ, ATF6B, MBP, CACTIN, SH2B3, ZCCHC2, ACVR1, USP19, DOK3, CLN8, HAVCR2, ATP6V0A1
